Gene set: PMC7374090 F5
Species: Homo sapiens
Database: Enrichr library PFOCR Pathways 2023
Study: PMC7374090
Set type: genes read from a pathway figure of a published paper
Resource: https://pfocr.wikipathways.org/

Genes (14):
- AFP (alpha fetoprotein)
- AMOT (angiomotin)
- APC (APC regulator of Wnt signaling pathway)
- BIRC5 (baculoviral IAP repeat containing 5)
- CCN2 (cellular communication network factor 2)
- PATJ (PATJ crumbs cell polarity complex component)
- PPL (periplakin)
- RASSF6 (Ras association domain family member 6)
- SCRIB (scribble planar cell polarity protein)
- SMAD2 (SMAD family member 2)
- SMAD3 (SMAD family member 3)
- SMAD4 (SMAD family member 4)
- SMAD7 (SMAD family member 7)
- TAFAZZIN (tafazzin, phospholipid-lysophospholipid transacylase)
